Organism: Mus musculus
Source: Gene Ontology annotations
Aspect: biological process
Evidence codes: IBA biological aspect of ancestor; IDA direct assay; IEA electronic annotation; IMP mutant phenotype; IPI physical interaction; ISO sequence orthology; ISS sequence or structural similarity

Genes annotated directly (27):
- Agrn (agrin): involved in, ISS; ISO
- Arhgef4 (Rho guanine nucleotide exchange factor 4): involved in, ISS; ISO
- Baiap2 (brain-specific angiogenesis inhibitor 1-associated protein 2): involved in, IPI with Vasp PMID:24076653; ISO
- Cd2ap (CD2-associated protein): acts upstream of or within, IMP PMID:27076424
- Cdc42 (cell division cycle 42): acts upstream of or within, IDA PMID:10699171
- Cnp (2',3'-cyclic nucleotide 3' phosphodiesterase): involved in, ISO
- Dnm3 (dynamin 3): involved in, ISO
- Ezr (ezrin): involved in, ISO; IEA
- Fgd1 (FYVE, RhoGEF and PH domain containing 1): involved in, IBA; IEA; ISO
- Fgd2 (FYVE, RhoGEF and PH domain containing 2): involved in, IBA
- Fgd3 (FYVE, RhoGEF and PH domain containing 3): involved in, IDA PMID:10721717; IBA
- Fgd4 (FYVE, RhoGEF and PH domain containing 4): involved in, IBA
- Fmnl3 (formin-like 3): involved in, IEA; ISO
- Itga6 (integrin alpha 6): acts upstream of or within, IMP (occurs in epithelial cell; occurs in lower jaw molar epithelium) PMID:16365040
- Itgb4 (integrin beta 4): acts upstream of or within, IMP (occurs in epithelial cell; occurs in lower jaw molar epithelium) PMID:16365040
- Nrxn1 (neurexin I): involved in, IMP PMID:20869594
- Ppp1r9b (protein phosphatase 1, regulatory subunit 9B): involved in, ISS; IEA; ISO
- Rab17 (RAB17, member RAS oncogene family): involved in, IMP PMID:21291502
- S1pr2 (sphingosine-1-phosphate receptor 2): involved in, IEA; ISO
- Sh3bp1 (SH3-domain binding protein 1): involved in, ISO
- Spag6l (sperm associated antigen 6-like): acts upstream of or within, IMP (occurs in fibroblast) PMID:26585507
- Spata13 (spermatogenesis associated 13): involved in, ISS; IBA; ISO
- Spef1 (sperm flagellar 1): involved in, ISS; ISO
- Srgap2 (SLIT-ROBO Rho GTPase activating protein 2): involved in, IDA PMID:19737524; ISO
- Ttyh1 (tweety family member 1): acts upstream of or within, IDA PMID:17116230
- Vasp (vasodilator-stimulated phosphoprotein): acts upstream of or within, IPI with Baiap2 PMID:24076653
- Vstm5 (V-set and transmembrane domain containing 5): involved in, IMP PMID:27683913; IBA

GO term: filopodium assembly
The assembly of a filopodium, a thin, stiff protrusion extended by the leading edge of a motile cell such as a crawling fibroblast or amoeba, or an axonal growth cone.
Identifier: GO:0046847
Parent terms: is a plasma membrane bounded cell projection assembly
